Organism: Xenopus laevis
Source: Alliance of Genome Resources disease annotations
Evidence codes: IEA electronic annotation

Associated genes (2):
- polg2.L (polymerase (DNA directed), gamma 2, accessory subunit L homeolog): implicated via orthology, IEA based on POLG2 (Hsa)
- polg2.S (polymerase (DNA directed), gamma 2, accessory subunit S homeolog): implicated via orthology, IEA based on POLG2 (Hsa)

Disease: autosomal dominant progressive external ophthalmoplegia with mitochondrial DNA deletions 4
A chronic progressive external ophthalmoplegia that has material basis in heterozygous mutation in the POLG2 gene on chromosome 17q23.3.
Identifier: DOID:0111525
Synonyms: PEOA4; progressive external ophthalmoplegia, autosomal dominant 4
Parent terms: is a autosomal dominant disease; is a chronic progressive external ophthalmoplegia
